# Tata-binding protein and tbp-related factors (TRF)

Organism: Drosophila melanogaster
Source: FlyBase gene groups

Members (3):
- Tbp (TATA binding protein)
- Trf (TBP-related factor)
- Trf2 (TATA box binding protein-related factor 2)

Identifier: FBgg0000353
